# NEPHRONOPHTHISIS 2

Organism: Homo sapiens
Source: DisGeNET, all sources
Class: Disease or Syndrome

Score 0.3 or more (8):
INVS, TTC21B, NPHP3, CEP83, NXPH2, ZNF423, ANKS6, NEK8

Score 0.1 to 0.3 (1):
TTC21B-AS1

Score below 0.1, mostly text-mined (5):
NPHP1 SGK1 NEDD4L CRTC2 NPHP4

UMLS: C1865872
